Organism: Homo sapiens
Source: KEA3, mentha library
Content: binding partners from mentha

Interacting proteins (24):
- ATG14 (autophagy related 14)
- BECN1 (beclin 1)
- CEP43 (centrosomal protein 43)
- DVL2 (dishevelled segment polarity protein 2)
- ESR2 (estrogen receptor 2)
- FNDC3B (fibronectin type III domain containing 3B)
- JADE2 (jade family PHD finger 2)
- KRIT1 (KRIT1 ankyrin repeat containing)
- MOV10 (Mov10 RNA helicase)
- NRBF2 (nuclear receptor binding factor 2)
- NXF1 (nuclear RNA export factor 1)
- PARD6A (par-6 family cell polarity regulator alpha)
- PIK3C3 (phosphatidylinositol 3-kinase catalytic subunit type 3)
- RIPK4 (receptor interacting serine/threonine kinase 4)
- RUBCN (rubicon autophagy regulator)
- RUBCNL (rubicon like autophagy enhancer)
- SNW1 (SNW domain containing 1)
- TGOLN2 (trans-golgi network protein 2)
- UVRAG (UV radiation resistance associated)
- XPO1 (exportin 1)
- XRCC3 (X-ray repair cross complementing 3)
- YWHAB (tyrosine 3-monooxygenase/tryptophan 5-monooxygenase activation protein beta)
- YWHAE (tyrosine 3-monooxygenase/tryptophan 5-monooxygenase activation protein epsilon)
- YWHAG (tyrosine 3-monooxygenase/tryptophan 5-monooxygenase activation protein gamma)

Kinase: PIK3R4 (phosphoinositide-3-kinase regulatory subunit 4)
